Organism: Bos taurus
Source: Gene Ontology annotations
Aspect: biological process
Evidence codes: IBA biological aspect of ancestor; IEA electronic annotation

Genes annotated directly (2):
- PAH (phenylalanine hydroxylase): involved in, IBA
- PCBD1 (pterin-4 alpha-carbinolamine dehydratase 1): involved in, IEA

GO term: L-tyrosine biosynthetic process
The chemical reactions and pathways resulting in the formation of tyrosine, an aromatic amino acid, 2-amino-3-(4-hydroxyphenyl)propanoic acid.
Identifier: GO:0006571
Synonyms: tyrosine anabolism; tyrosine biosynthesis; tyrosine formation; tyrosine synthesis
Parent terms: is a aromatic amino acid biosynthetic process; is a erythrose 4-phosphate/phosphoenolpyruvate family amino acid biosynthetic process
